mitochondrion organization
Macaca mulatta, Gene Ontology annotations

A process that is carried out at the cellular level which results in the assembly, arrangement of constituent parts, or disassembly of a mitochondrion; includes mitochondrial morphogenesis and distribution, and replication of the mitochondrial genome as well as synthesis of new mitochondrial components.

Identifier: GO:0007005
Synonyms: mitochondria organization; mitochondrial biogenesis; mitochondrial organization; mitochondrion biogenesis; mitochondrion organisation
Parent terms: is a organelle organization
Child terms with annotated genes: mitochondrial fission (12); mitochondrial membrane organization (42); mitochondrial fusion (18); apoptotic mitochondrial changes (35); sperm mitochondrion organization (1); mitochondrial respiratory chain complex assembly (84); mitochondrial protein catabolic process (5); mitochondrial respirasome assembly (4)
Aspect: biological process
Evidence codes: IBA biological aspect of ancestor; IEA electronic annotation; ISS sequence or structural similarity

Genes annotated directly (1):
- CXADR (CXADR Ig-like cell adhesion molecule): involved in, ISS

Genes annotated directly: involved in, IEA (48):
- SLC25A46 (solute carrier family 25 member 46)
- VPS54 (VPS54 subunit of GARP complex)
- PYROXD2 (pyridine nucleotide-disulphide oxidoreductase domain 2)
- RAB32 (RAB32, member RAS oncogene family)
- MTFR2 (mitochondrial fission regulator 2)
- RHOT1 (ras homolog family member T1)
- PINK1 (PTEN induced kinase 1)
- PID1 (phosphotyrosine interaction domain containing 1)
- SUPV3L1 (Suv3 like RNA helicase)
- TERT (telomerase reverse transcriptase)
- MFN1 (mitofusin 1)
- BCS1L (BCS1 homolog, ubiquinol-cytochrome c reductase complex chaperone)
- MTM1 (myotubularin 1)
- LRRK2 (leucine rich repeat kinase 2)
- MYH14 (myosin heavy chain 14)
- PLEC (plectin)
- AFG1L (AFG1 like ATPase)
- PRDX3 (peroxiredoxin 3)
- RAB29 (RAB29, member RAS oncogene family)
- LIG3 (DNA ligase 3)
- MFN2 (mitofusin 2)
- RHOT2 (ras homolog family member T2)
- MARCKS (myristoylated alanine rich protein kinase C substrate)
- NUBPL (NUBP iron-sulfur cluster assembly factor, mitochondrial)
- PPARGC1A (PPARG coactivator 1 alpha)
- GABPB1 (GA binding protein transcription factor subunit beta 1)
- CNTNAP1 (contactin associated protein 1)
- OPA1 (OPA1 mitochondrial dynamin like GTPase)
- PNPT1 (polyribonucleotide nucleotidyltransferase 1)
- TMEM11 (transmembrane protein 11)
- CLUH (clustered mitochondria homolog)
- HTRA2 (HtrA serine peptidase 2)
- MTX3 (metaxin 3)
- EDNRA (endothelin receptor type A)
- HSD17B10 (hydroxysteroid 17-beta dehydrogenase 10)
- WDR81 (WD repeat domain 81)
- NOA1 (nitric oxide associated 1)
- PARK7 (Parkinsonism associated deglycase)
- LETMD1 (LETM1 domain containing 1)
- WASF1 (WASP family member 1)
- FIS1 (fission, mitochondrial 1)
- MIEF1 (mitochondrial elongation factor 1)
- RAB38 (RAB38, member RAS oncogene family)
- GSK3B (glycogen synthase kinase 3 beta)
- MTCH2 (mitochondrial carrier 2)
- EDN1 (endothelin 1)
- MIEF2 (mitochondrial elongation factor 2)
- NIPSNAP2 (nipsnap homolog 2)

Genes annotated directly: involved in, IBA; IEA (10):
- A0A1D5QVX7
- LONP1 (lon peptidase 1, mitochondrial)
- CEP89 (centrosomal protein 89)
- VPS13C (vacuolar protein sorting 13 homolog C)
- A0A5F8AA59
- STOML2 (stomatin like 2)
- MSTO1 (misato mitochondrial distribution and morphology regulator 1)
- F7BCI1
- VPS13D (vacuolar protein sorting 13 homolog D)
- YME1L1 (YME1 like 1 ATPase)

Genes annotated directly: involved in, IEA; IBA (4):
- PHB2 (prohibitin 2)
- PHB1 (prohibitin 1)
- CHCHD2 (coiled-coil-helix-coiled-coil-helix domain containing 2)
- CHCHD10 (coiled-coil-helix-coiled-coil-helix domain containing 10)

Genes annotated directly: involved in, IBA (11):
A0A5F7ZP35, ADCK1, DNAJA3, LETM1, LETM2, LOC114674453, LOC702125, LOC707493, PTCD2, VPS13A, VWA1

Further genes annotated to more specific terms (162):
A0A5F7ZCK0, A0A5F8A0I8, A0A5F8A1K3, A0A5F8AA20, ACAA2, ACAD9, AGK, AIFM1, AIFM2, APOO, APOOL, ATF2, ATG3, ATP23, ATP2A1, ATP5F1D, ATPAF1, ATPAF2, BAK1, BAX, BBC3, BCL2, BCL2A1, BCL2L1, BCL2L10,
BID, BNIP3, BNIP3L, BOK, C4orf52, CCAR2, CHCHD3, CHCHD4, CHCHD6, CHCHD7, CIBAR1, COA1, COA3, COA4, COA5, COA6, COA7, COX11, COX16, COX17, COX18, COX19, COX20, DMAC2, DNAJC11,
DNM1L, ECSIT, ERBB4, F7EJW4, F7H9E3, FASTKD3, FOXRED1, G7NMJ0, GDAP1, GGCT, GHITM, GNB1L, GTPBP8, HIGD1B, HIGD1C, HIGD2A, HSPD1, IMMT, LOC114669847, LOC114675515, LOC693438, LOC693506, LOC695277, LOC713572, LOC716161,
LOC717595, LYRM2, LYRM7, MAIP1, MCL1, MFF, MIGA1, MIGA2, MOAP1, MTCH1, MTFR1, MTFR1L, MTX2, MUL1, NAIF1, ND2, ND4, ND5, NDUFA6, NDUFAF1, NDUFAF2, NDUFAF3, NDUFAF4, NDUFAF5, NDUFAF6,
NDUFAF7, NDUFAF8, NDUFC2, NDUFS1, NDUFS3, NDUFS4, NDUFS7, NDUFS8, NOL3, OCIAD2, OXA1L, PARL, PET100, PL-5283, PLD6, PLSCR3, PMAIP1, PRELID3B, PTPMT1, RCC1L, ROMO1, SAMM50, SCO1, SDHAF1, SDHAF2,
SDHAF3, SFN, SIRT3, SMIM20, SPATA18, SPATA19, STARD7, STPG1, SURF1, TAFAZZIN, THG1L, TIMM10, TIMM10B, TIMM13, TIMM21, TIMM22, TIMM29, TIMM8A, TIMM9, TIMMDC1, TMEM126A, TMEM126B, TMEM186, TMEM223, TMEM242,
TMEM70, TOMM70, TRABD, TTC19, UCP2, UQCC1, UQCC2, UQCC3, UQCC5, UQCC6, USP30, VDAC2
